microRNA set: CCL8
Species: Homo sapiens
Database: miEAA, miRTarBase mature

microRNAs (2):
- hsa-miR-92a-3p
- hsa-miR-23a-3p
